protein-DNA covalent cross-linking activity
Mus musculus, Gene Ontology annotations

Catalysis of the cross-link between a protein and a DNA abasic site, forming a thiazolidine linkage between a DNA ring-opened abasic site and the alpha-amino and sulfhydryl substituents of cysteine residue of the protein.

Identifier: GO:0160129
Parent terms: is a lyase activity
Aspect: molecular function
Evidence codes: IBA biological aspect of ancestor; IEA electronic annotation; ISO sequence orthology

Genes annotated directly (1):
- Hmces (5-hydroxymethylcytosine (hmC) binding, ES cell specific): enables, IBA; IEA; ISO
